Organism: Homo sapiens
Source: DisGeNET, all sources
Class: Disease or Syndrome

Score below 0.1, mostly text-mined (11):
CSF3 GAST GALNS GCLC MBL2 PLG UGCG IGAN1 ERVK-6 PAGR1 ERVK-32

Disease: Focal Infection
UMLS: C0016397
